# UGUUACU

Organism: Gallus gallus
Source: miEAA, miRBase Seed family mature

microRNAs (1):
gga-miR-2131-3p
